Gene set: poor
Species: Homo sapiens
Database: Harmonizome dataset GeneRIF Biological Term Annotations
Set type: biological term
Association: gene-biological term associations from literature-supported statements describing functions of genes
Measurement: association by literature curation

Genes (1406):
ABCB1, ABCC1, ABCC2, ABCC3, ABCC4, ABCG2, ABL1, ACAT1, ACE, ACKR3, ACO2, ACP5, ACTN4, ACTR3, ADA, ADAM10, ADAM17, ADAM22, ADAM8, ADAM9, ADAMTS13, ADGRE3, ADGRE5, ADH1A, ADIPOQ,
ADM, ADM2, ADRA1A, ADRA1B, ADRA2C, AFDN, AFP, AGER, AGO1, AGR2, AGTR1, AGTR2, AHI1, AHR, AJAP1, AKAP12, AKR1B1, AKR1B10, AKT1, AKT2, AKT3, ALB, ALCAM, ALDH1A1, ALDOA,
ALK, ALPL, AMBP, AMBRA1, AMH, AMOT, ANG, ANGPT1, ANGPT2, ANO1, ANPEP, ANXA1, ANXA2, ANXA4, ANXA5, AOC3, AP2M1, APAF1, APBA2, APC, APEX1, API5, APOA1, APOA2, APOE,
AQP1, AQP3, AQP4, AQP5, AR, AREG, ARF1, ARG2, ARMS2, ARNT2, ARRB2, ASAP3, ASCL1, ASL, ASNS, ASPH, ASPM, ASXL1, ATAD3A, ATAD3B, ATF2, ATG4A, ATG5, ATM, ATRX,
AURKA, AURKB, AVEN, AVP, AXL, B2M, B3GAT1, B4GALT3, BAALC, BAD, BAG1, BARD1, BATF2, BAX, BCAR1, BCHE, BCL2, BCL2L1, BCL2L10, BCL2L11, BCL2L12, BCL3, BCL6, BCL6B, BCR,
BDH2, BDNF, BECN1, BGN, BIN1, BIRC2, BIRC5, BIRC6, BLTP2, BMAL1, BMI1, BMP2, BMPR1B, BNIP3, BRAF, BRCA1, BRCA2, BRD7, BRF2, BRMS1, BSG, BTG1, BUB1B, C3, C4A,
C4B, C5, C5AR1, C5AR2, CA12, CA9, CACYBP, CADM1, CALB2, CALCA, CALCRL, CAP1, CARD8, CASP1, CASP3, CASP8, CASP8AP2, CASP9, CAV1, CAV2, CBL, CBR3, CBS, CCAR2, CCL2,
CCL20, CCL5, CCN1, CCN2, CCN4, CCN5, CCNA2, CCNB1, CCND1, CCND2, CCND3, CCNE1, CCNG2, CCP110, CCR2, CCR6, CCR7, CD109, CD14, CD163, CD24, CD274, CD276, CD28, CD33,
CD34, CD38, CD4, CD40, CD40LG, CD44, CD46, CD47, CD5, CD55, CD68, CD69, CD82, CD9, CDC20, CDC25A, CDC25B, CDCA8, CDCP1, CDH1, CDH13, CDH17, CDH2, CDH3, CDK1,
CDK2AP1, CDK4, CDK6, CDK8, CDKN1A, CDKN1B, CDKN1C, CDKN2A, CDKN2B, CDKN2D, CDX2, CEACAM1, CEACAM3, CEACAM5, CEACAM6, CEBPA, CEBPB, CELA3B, CENPF, CENPH, CERK, CFH, CFL1, CFTR, CGB3,
CHEK1, CHEK2, CHFR, CHI3L1, CHRM3, CHRNA3, CHST15, CIP2A, CKMT1B, CKS1B, CKS2, CLDN1, CLDN10, CLDN18, CLDN3, CLDN7, CLIC1, CNDP1, CNDP2, COL18A1, COL1A1, COMT, COP1, COPS5, CPB2,
CPT1A, CR1, CRH, CRK, CRKL, CRLF2, CRNN, CRP, CRYAB, CSF1, CSF3, CSF3R, CSNK1E, CSPG4, CST3, CSTF2, CTAG1B, CTCF, CTCFL, CTHRC1, CTNNA1, CTNNB1, CTNND1, CTNND2, CTSL,
CTTN, CUL4A, CUX1, CX3CL1, CXCL10, CXCL12, CXCL13, CXCL16, CXCL5, CXCL8, CXCR2, CXCR4, CXCR5, CXXC4, CXXC5, CYP19A1, CYP2A6, CYP2B6, CYP2C19, CYP2C9, CYP2D6, CYP2E1, CYP3A4, CYP3A5, DAB2IP,
DACH1, DAG1, DAOA, DAPK1, DCC, DDC, DDR1, DDX39A, DDX3X, DEK, DGKE, DGKZ, DICER1, DIO3, DISC1, DKC1, DKK1, DKK3, DLEC1, DLK1, DLL4, DLX2, DNAJC6, DNASE1L1, DNM1L,
DNMT1, DNMT3A, DNMT3B, DOK2, DPF3, DPP4, DPYD, DRD2, DSC3, DSCAML1, DSG3, DUSP1, DUSP9, ECT2, EDIL3, EDN1, EDN3, EDNRA, EEF1A2, EFEMP1, EFNA1, EFNA4, EFNB1, EGF, EGFL8,
EGFR, EGLN1, EGLN3, EGR1, EIF3H, EIF4A1, EIF4B, EIF4E, EIF4EBP1, ELANE, ELAVL1, EMP1, EMSY, EN1, ENG, ENO2, EP300, EPAS1, EPB41L3, EPCAM, EPHA1, EPHA2, EPHA7, EPS8, ERBB2,
ERBB3, ERBB4, ERCC1, ERG, ESR1, ESR2, ETS1, ETV6, EZH2, EZR, F10, F11R, F12, F2, F2R, F2RL3, F3, F5, F8, FABP1, FABP3, FABP7, FADD, FAF1, FAS,
FASN, FBL, FBLN5, FBXO5, FBXW7, FCGR2A, FCGR3A, FCGR3B, FECH, FER, FGB, FGF10, FGF19, FGF2, FGF23, FGF7, FGF9, FGFBP1, FGFR1, FGFR2, FGFR3, FGFR4, FH, FHIT, FHL2,
FIP1L1, FIS1, FKBPL, FLI1, FLNA, FLOT2, FLT1, FLT3, FLT4, FN1, FOSL1, FOXA1, FOXC1, FOXC2, FOXF1, FOXF2, FOXJ1, FOXM1, FOXO1, FOXO3, FOXP1, FOXP3, FRAT1, FSCN1, FSCN2,
FSHB, FSHR, FTL, FUT2, FUT3, FUT8, FXYD5, FZD4, G6PD, GAB1, GABARAPL1, GALNT3, GART, GAS5, GAS6, GATA2, GATA3, GATA4, GATA5, GDF9, GGCT, GHRL, GJA1, GJA4, GJB2,
GLI1, GNAO1, GNB3, GNL3, GNMT, GNRH1, GNRH2, GNRHR, GOLPH3, GPC3, GPNMB, GPRC5D, GRB2, GRHPR, GRM4, GSC, GSK3A, GSK3B, GSTM1, GSTP1, GSTT1, GZMB, H2BC15, HAVCR2, HBA1,
HCLS1, HDAC1, HDAC2, HDAC3, HDAC7, HDGF, HES1, HGF, HIF1A, HLA-A, HLA-B, HLA-C, HLA-DPB1, HLA-DRB1, HLA-E, HLA-G, HMGA2, HMGB1, HMGB2, HMMR, HMOX1, HNF1A, HNRNPAB, HOMER1, HOTAIR,
HOXA11, HOXA13, HOXA5, HOXA7, HOXA9, HOXC6, HPGD, HPSE, HRAS, HSD17B10, HSD17B12, HSD17B4, HSP90AA2P, HSP90AB1, HSPA4, HSPA5, HSPB1, HSPH1, HTATIP2, HTR1A, HTR3B, HTRA1, ICAM1, ID1, ID3,
IDH1, IDH2, IDO1, IFI6, IFNG, IFNL3, IGF1, IGF1R, IGF2, IGF2BP3, IGF2R, IGFBP1, IGFBP2, IGFBP3, IGFBP5, IGFBP7, IGHV3-21, IKBKG, IKZF1, IL10, IL12A, IL12B, IL13RA2, IL17A, IL18,
IL19, IL1B, IL1RN, IL2, IL21, IL23A, IL2RA, IL3, IL33, IL3RA, IL4, IL4R, IL6, IL6R, IL7, IL7R, ILK, INHA, INHBA, INPPL1, INS, IQGAP1, IRAK1, IRAK3, IREB2,
IRF4, IST1, ITCH, ITGA4, ITGA5, ITGAL, ITGAM, ITGAV, ITGB1, ITGB3, ITGB4, ITGB6, ITLN1, JADE1, JAG1, JAK2, JAK3, JUP, KAT2B, KAT6A, KAT8, KCNH1, KCNH2, KCNJ11, KCNQ1,
KDM1A, KDM6A, KDR, KEAP1, KHDRBS1, KIF11, KIF26B, KIF2C, KIF3B, KIFC1, KIR2DL2, KIR2DS2, KISS1, KIT, KL, KLF17, KLF4, KLF6, KLF8, KLK14, KLK15, KLK4, KLK5, KLK6, KLK7,
KLRC2, KMT2A, KMT2D, KMT2E, KPNA2, KRAS, KRT10, KRT17, KRT18, KRT19, KRT20, KRT5, KRT7, KRT8, L1CAM, LAMA3, LAMB3, LAMC2, LAMP3, LAPTM4B, LASP1, LAT2, LATS2, LCN2, LDHA,
LEF1, LEP, LEPR, LGALS1, LGALS3, LGR5, LHB, LHCGR, LIF, LILRB1, LIN28A, LIN28B, LLGL1, LMNA, LOXL2, LRP1, LRRK2, LTA, LZTS1, MACC1, MAD2L1, MAGEA3, MAGEA4, MAGED4B, MAGI1,
MAL, MAOA, MAP1LC3A, MAP1LC3B, MAP2K4, MAP3K7, MAP4K4, MAPK1, MAPK14, MAPK3, MAPK7, MAPT, MASP2, MBD1, MBL2, MCAM, MCL1, MCM2, MCM3, MCM5, MCM7, MDK, MDM2, MDM4, MECOM,
MED17, MEG3, MELK, MEN1, MEOX2, MET, MFAP5, MFGE8, MGAT5, MGMT, MICA, MIF, MIG7, MIR100, MIR106A, MIR106B, MIR107, MIR10B, MIR124-3, MIR125B1, MIR130A, MIR132, MIR133A1, MIR133B, MIR135B,
MIR141, MIR145, MIR146A, MIR150, MIR155, MIR15A, MIR16-1, MIR17, MIR17HG, MIR181A1, MIR181B1, MIR182, MIR183, MIR185, MIR196B, MIR200A, MIR200B, MIR203A, MIR206, MIR21, MIR210, MIR211, MIR214, MIR221, MIR223,
MIR224, MIR23B, MIR25, MIR27A, MIR29A, MIR30E, MIR31, MIR3151, MIR32, MIR335, MIR340, MIR34A, MIR374A, MIR375, MIR429, MIR450B, MIR504, MIR661, MIR9-1, MIR9-2, MIR9-3, MIR92A2, MIR93, MIRLET7A3, MKI67,
MKNK1, MLH1, MLLT11, MLLT3, MMP1, MMP10, MMP11, MMP13, MMP14, MMP2, MMP20, MMP26, MMP3, MMP7, MMP9, MNDA, MPPED2, MS4A1, MSH2, MSI2, MSLN, MSN, MST1R, MSTN, MT-CO2,
MT1F, MT2A, MTA1, MTAP, MTDH, MTFMT, MTHFR, MTOR, MTSS1, MUC1, MUC16, MUC20, MUC4, MUC5AC, MUCL1, MUTYH, MVP, MXI1, MYBL2, MYBPC3, MYC, MYCL, MYCN, MYH9, MYL2,
MYOD1, MYOG, NAA10, NACC1, NAMPT, NANOG, NCAM1, NCOA1, NCOA3, NCOR2, NCR1, NCR2, NCR3, NDC80, NDRG1, NDRG4, NECTIN1, NEDD9, NEFH, NEFL, NEK2, NELFB, NELL1, NES, NEWENTRY,
NF1, NF2, NFASC, NFE2L2, NFKB1, NGF, NGFR, NHERF1, NKD1, NKX2-1, NKX2-8, NKX3-1, NLRP1, NLRP7, NME1, NME4, NNAT, NODAL, NOS2, NOTCH1, NOTCH2, NOTCH3, NOVA1, NPM1, NPPB,
NQO1, NR1I3, NR2E1, NR3C1, NR4A3, NRAS, NRBP1, NRCAM, NRP1, NRP2, NSD2, NT5E, NTN1, NTRK1, NTRK2, NUAK1, NUCB2, NUMB, NUPR1, OGG1, OIP5, OPA1, OPRK1, OR10G2, ORMDL3,
OSBPL5, OSM, OXT, P2RY8, PABPC1, PACRG, PAEP, PAFAH1B1, PAH, PAK2, PAK6, PAPPA, PARK7, PARP1, PAWR, PAX5, PBK, PBRM1, PBX2, PBX3, PCDH10, PCDH17, PCDH8, PCLAF, PCNA,
PDCD1, PDCD4, PDCD6, PDCD7, PDGFB, PDGFRA, PDGFRB, PDIA3, PDPK1, PDPN, PEA15, PEBP1, PECAM1, PELP1, PER1, PER3, PF4, PFN1, PGF, PGR, PHB1, PI3, PICK1, PIGR, PIK3CA,
PIK3CD, PIN1, PINX1, PIP4K2B, PIP5K1C, PITX2, PJA2, PKM, PLA2G7, PLAT, PLAU, PLAUR, PLK1, PLS3, PML, PMP22, PNKD, PODXL, POLB, PON1, POSTN, POU2F1, POU5F1, PPARA, PPARD,
PPARG, PPBP, PPM1D, PPP1R12A, PPP1R13B, PPP1R13L, PPP2CA, PPP4C, PRDM16, PRDX1, PRDX3, PRDX4, PREX1, PRG1, PRKCA, PRKCQ, PRKCZ, PRKD1, PRKD2, PRKN, PRL, PRM1, PRM2, PROC, PROM1,
PRRX1, PRSS50, PSMB9, PSMD10, PSMD9, PSME3, PTAFR, PTCH1, PTEN, PTGS2, PTH, PTHLH, PTK2, PTK2B, PTK6, PTK7, PTN, PTP4A3, PTPA, PTPN11, PTPN12, PTPN6, PTPRC, PTPRM, PTPRO,
PTPRU, PTTG1, PYCARD, PYGB, RAB27B, RABGEF1, RAC1, RACGAP1, RAD17, RAD21, RAD51, RAF1, RAN, RANBP2, RASSF1, RB1, RBBP8, RBL2, RBMS3, RBX1, RCHY1, RDH12, RDX, RECK, REG1A,
REG4, RELA, RET, RETN, REV3L, RGS2, RHBDD2, RHOA, RING1, RIOX2, RLN2, ROCK1, ROCK2, ROR2, RPGRIP1, RPS6KB2, RRAS2, RRM1, RRM2, RSF1, RUNX1, RUNX1T1, RUNX2, RUNX3, RXFP1,
S100A1, S100A11, S100A2, S100A4, S100A7, S100A8, S100A9, S100B, S100P, SAFB, SAFB2, SALL4, SATB1, SCGB1A1, SCGB2A2, SCGB3A1, SCRIB, SDC1, SDF2, SDF4, SELE, SELENBP1, SELL, SELP, SELPLG,
SEMA3B, SEMA3F, SEMA4D, SEMA5A, SEPTIN9, SERPINB1, SERPINB13, SERPINB2, SERPINB3, SERPINB5, SERPINB7, SERPINC1, SERPINE1, SERPINF1, SERPINI1, SETBP1, SETD7, SFN, SFRP1, SFRP2, SFTPD, SGK3, SGTA, SH3GLB1, SHF,
SHH, SIK2, SIM1, SIM2, SIRPA, SIRT1, SIRT3, SIRT6, SIX1, SKI, SKP2, SLC1A5, SLC22A1, SLC22A17, SLC25A5, SLC2A1, SLC2A3, SLC3A2, SLC4A1, SLC5A1, SLC5A5, SLC5A8, SLC67A1, SLC6A3, SLC6A4,
SLC7A5, SLCO1B1, SMAD1, SMAD2, SMAD3, SMAD4, SMAD6, SMAD7, SMC1A, SNAI1, SNAI2, SNCA, SNCG, SNIP1, SOCS2, SOCS3, SOCS6, SOD2, SOX17, SOX18, SOX2, SOX4, SOX7, SOX9, SP1,
SPAG5, SPARC, SPDYA, SPHK1, SPINK1, SPINK7, SPINT1, SPINT2, SPP1, SPRED1, SQSTM1, SRC, SRD5A2, SRPX2, SRXN1, SRY, ST14, ST2, ST8SIA1, STAM, STARD10, STARD13, STAT1, STAT3, STAT5A,
STC2, STIP1, STK11, STMN1, STOML2, STUB1, SULT2A1, SUPT7L, SYCP3, SYK, SYNPO, TACSTD2, TADA3, TAFAZZIN, TAGLN, TAPBP, TBC1D7, TBX21, TBXT, TERF2, TERT, TES, TET2, TFAM, TFAP2B,
TFAP4, TFF1, TFF2, TFF3, TFPI2, TFR2, TFRC, TGFB1, TGFBI, TH, THBS1, TIAM1, TIMP1, TIMP2, TIMP3, TIMP4, TK1, TKTL1, TLR2, TLR3, TLR4, TLR7, TLR8, TLR9, TLX3,
TMPRSS11A, TMPRSS4, TNC, TNF, TNFAIP3, TNFRSF10A, TNFRSF10B, TNFRSF11A, TNFRSF11B, TNFRSF13B, TNFRSF1A, TNFRSF8, TNFSF10, TNFSF11, TNK2, TNNC1, TNNI3, TNNT2, TOMM34, TOP1, TOP2A, TOX3, TP53, TP63, TP73,
TPSAB1, TPX2, TRA, TRAF2, TREM1, TRIB3, TRIM24, TRIM28, TRIM33, TSG101, TTK, TUBA1B, TUBA3C, TUBB3, TUBB6, TULP3, TUSC1, TWIST1, TWIST2, TXN, TXNL1, TYMS, U2AF1, UBE2C, UBE2I,
UBE2S, UBE4B, UCHL1, UCHL5, UGCG, UGT1A9, UGT2B15, UGT8, UHRF1, URI1, USP22, VAV1, VCAM1, VCAN, VCP, VDR, VEGFA, VEGFC, VEGFD, VHL, VIM, VMP1, VRK1, VSIG1, VTCN1,
VTRNA2-1, VWF, WASF2, WFDC2, WNT1, WNT5A, WNT7A, WT1, WWOX, XAF1, XDH, XIAP, XPC, XPO1, XRCC1, XRCC3, YAP1, YBX1, YWHAB, YWHAE, YWHAG, YY1, ZAP70, ZBTB33, ZEB1,
ZEB2, ZFP36, ZFX, ZNF148, ZNF217, ZNF423
